# PKA activation in glucagon signalling

Organism: Homo sapiens
Source: miEAA, miRPathDB Reactome mature

microRNAs (5):
hsa-miR-1246 hsa-miR-331-3p hsa-miR-4539 hsa-miR-1296-5p hsa-miR-3922-5p
